Organism: Macaca mulatta
Source: Gene Ontology annotations
Aspect: biological process
Evidence codes: IEA electronic annotation

Genes annotated directly (1):
- DGAT2 (diacylglycerol O-acyltransferase 2): involved in, IEA

GO term: cellular response to oleic acid
Any process that results in a change in state or activity of a cell (in terms of movement, secretion, enzyme production, gene expression, etc.) as a result of an oleic acid stimulus.
Identifier: GO:0071400
Synonyms: cellular response to oleate
Parent terms: is a response to oleic acid; is a cellular response to fatty acid
